Gene set: Inferior colliculus, dorsal nucleus
Species: Mus musculus
Database: Enrichr library Allen Brain Atlas
Set type: genes expressed above or below the brain average in a brain structure
Resource: http://www.brain-map.org/

Up-regulated or higher (301):
Abcb7, Acap1, Acer3, Actbl2, Adamts9, Adgrg6, Adh4, Adpgk, Ahctf1, Aif1, Angpt4, Angptl7, Ankk1, Ankrd1, Ano1, Anxa1, Arhgap5, Atm, Atoh8, Atp7b, Axin2, Btn2a2, C11ORF70, C12ORF71, C14ORF93,
C16ORF78, C19ORF44, C2ORF61, C3ar1, C7ORF62, Ca5a, Casp2, Casp8, Casq1, Catsperb, Cavin1, Ccin, Ccl1, CCL3L3, Ccnl1, Ccr2, Ccr8, Cd3g, Cd53, Cdk15, Cebpe, Cfi, Cfp, Chchd4, Chst3,
Cib1, Cidea, Cnot6, Commd8, Crabp1, Cryba1, Crybb2, Cst8, Ctrl, Cxcr1, CXORF23, CXORF66, Cxxc4, Cyp39a1, CYP4F12, CYP4F2, Dclre1c, Dcstamp, Ddb2, Ddo, Dennd4c, Depdc1b, Dnajb7, Dnajc5g, Dnmt3l,
Dock11, Dpep3, Dpy19l2, Dsg4, Dydc1, Edn2, Ehf, Elmod2, Emp1, En1, Epgn, Erg, Exd1, Exog, Fabp4, Fabp6, Fam3b, Fancc, Fat4, Fbxl12, Fbxl7, Fcf1, Fcgrt, Fgf23, Fhit,
Foxi3, Frem2, Fzd6, Gabrr2, Galk2, Galm, Gfra3, Gins2, Gipc2, Gjb3, Gnat2, Gnb1l, Gpam, Gpatch2, Gpr33, Gpr55, Gpr82, Grm6, Gstcd, Gsto2, Gucy2d, Gys2, Hephl1, Hipk2, Hpx,
Hyal4, Icam1, Icmt, Igsf5, Il4ra, Ildr1, Immp2l, Impdh1, Irgc, Itgad, Kat2b, Kel, KIAA1751, Krt14, Krt81, Krtap15-1, Lamp3, Lcn6, Lcn9, Lctl, Leo1, Lhx1, Lims2, Lman1l, Lmf1,
LOC102723903, Lpar5, Lrit1, Lrrk1, Lysmd3, Mab21l1, Mad2l2, Mafk, Mbd4, Mcm4, Mcub, Mei4, Meox1, Mettl5, Minpp1, Mmp27, Mrc1, Mrgprx3-ps, Ms4a8a, Msr1, Mst1r, Mtbp, Mynn, Myod1, Myot,
Mzt1, Naa50, Ncf2, Ndst4, Nek8, Neurog2, Nfkb2, Nherf4, Nkain3, Nkg7, Nmu, Tec, Nt5c2, Nudt13, Omp, Opn1mw, Or1d2, Or52d1, Or6a2, Or6n1, Or9q1, Osr1, Otx2, Pabpc4l, Pak4,
Pals2, Paqr6, Pcdh7, Pcdhb5, Pex7, Pfas, Pfkfb1, Pgc, Pgpep1l, Pigc, Pigv, Pik3c2g, Pkd2l2, Pla2g2e, Plcb2, Pm20d2, Prdm16, Prdm6, Prg2, Prkd1, Ptger3, Ptpn13, Ptprm, Pycr2, Rab34,
Rag2, Ramp1, Rdm1, Rhbg, Rhoc, Rnf111, Rnf144a, Rnf186, Samd11, Saxo1, Scarf1, Scarf2, Septin1, Serpina11, Serpinb12, Serpind1, Sh2d1a, Slc11a1, Slc24a1, Slc25a29, Slc26a1, Slc27a3, Slc2a9, Slc67a1, Slc6a18,
Slc7a11, Slc9a5, SLCO1B3, SLFN12L, Smarca4, Sox14, Spaca7, Specc1l, Spo11, Spopl, Srd5a1, Stk17b, Sycp2, Taar6, Tacr2, Tbpl2, Tceal7, Tcf7l2, Tchhl1, Tes, Tgm5, Tigd2, Tle2, Tmem17, Tmem39a,
Tmprss11e, Tnfrsf11a, Tpbg, Trim10, Trim42, Trim50, TRIM6-TRIM34, Tulp3, Uap1l1, Ube2e1, Ubqln2, Ugt2a2, Uxt, Vax1, Wbp2nl, Wdr25, Wfdc5, Wfdc9, Yars2, Zbtb8os, Zfp296, Zfp689, ZNF566, ZNF780B, ZNF799,
Znrf4

Down-regulated or lower (300):
Erlin1, Pcgf1, Kdg4, Thra, Arf3, C3ORF38, Ap2m1, Rexo2, Nhp2, Entpd1, Ciz1, Nudt1, Ndufb9, Comt, Ascc2, Acads, Mns1, Mcee, Xrcc6, C6ORF203, Gan, Zmat5, Tsen34, Adam11, Arr3,
Tmem50b, Fam199x, Phf23, Tnpo3, Ngdn, Mrps22, Tmem183a, Mfsd6, Cdc34, Rabl2, Pias4, Cbr1, Ppp2ca, Thop1, Pfn2, Mapk6, Tfcp2, Larp1, Rnf130, Dbnl, Sptlc1, Rabepk, Trmt5, Get3, Prelid3b,
Epm2aip1, Krt23, Riox2, Pcyox1, Cntn1, Edf1, Ube2v1, E2f6, Hinfp, Sema5a, Bend5, Nsun2, Poc1a, Lsm4, Atp5pd, Nit2, Jkamp, ISY1-RAB43, Nab1, Pcgf6, Mrpl20, Vps37c, Gclc, Txndc5, Uap1,
B4galt3, Csnk2b, Gabarap, Cs, Ipo13, Actr2, Trafd1, Rin2, Nme1, Eif3m, Arpc1a, Cdo1, Vps4a, Thoc3, Hsd17b13, Anln, Mtmr6, Top3b, Ptdss2, Mpnd, Rfk, Gtf2i, Zcchc8, Rbck1, Cmas,
Cd99l2, Myh4, Tnfrsf21, Heatr1, Hmox2, Fam98c, Zdhhc5, Vps53, Cops8, Actg1, Hook2, Aamp, Txndc9, Sdha, Trpc4ap, Oma1, Kifap3, Ugp2, KIAA0895, Gng3, Crim1, Ilkap, Galnt11, Atp5if1, Sec63,
Vars1, Slc35b2, Cacna2d3, Capza1, Prkag2, Wnt1, Cox7a2, Tmem242, Avpi1, Mrpl12, Rad54l, Dync1li1, Bckdk, C9ORF16, Sf3a1, Cab39l, Gng11, Mrps12, Drc3, Hes6, Fkbp3, Pfdn2, Terf1, Gpr68, Yeats2,
Nr4a2, Dtnbp1, Metap1d, Mrps5, Ttl, Rnf208, Klhl24, Trh, Uqcrc2, Sorbs2, Dnajc15, Iscu, Tmem218, Cnot1, Cox4i1, Dnaja4, Tbc1d10b, Plekha1, Fabp3, Wdr47, Kti12, Dhx30, Vill, Mettl14, Evi2b,
Smpd4, Zdhhc20, Tmeff1, Nol3, Ino80, Gtf2f2, Actn4, Mrps31, Eif3i, Bbs7, Aldh18a1, Idnk, Tmed4, Clip4, Cdk2ap1, Dnajb4, Tsc22d1, E2f4, Trappc2l, Ap3s1, Klc1, Rps15, Homer2, Nfyb, Isca1,
Tomm6, C19ORF43, Arhgdia, Cox10, Lmbrd1, Gtf2b, Mkln1, CCL21, Phlda1, Slx4, Syt4, Lime1, Scarb2, Apom, Cpsf3, N4bp2l1, Bag2, Cisd2, Plscr3, Kifc1, Eif2b4, Carm1, Pnpo, Tmem147, Fbxo45,
Kin, Lrsam1, Uckl1, Eif3b, Rpl18a, Aurka, Asb6, Csnk1g2, Dhcr7, Ap2s1, Proz, Hoxd9, Ccnh, Atp6v0a1, Slc25a22, Gtf3c5, Pan3, Nup88, Idh3a, Noc2l, Tcp1, Rab27b, Ubqln1, Spats2, Rab24,
Mrpl27, Smurf1, Arhgdig, Hip1, Mettl6, Ilf2, Zfp410, Atp11b, Dlat, Sarnp, Fis1, Ddx39a, Cog2, Setd5, Dus1l, Nle1, Entpd6, Zfp148, Add1, Rab3b, Osgin1, Tle1, Exoc7, Rbbp6, Abhd16a,
Pafah1b2, Ndufv2, Scrg1, Yap1, Coro1c, Setd7, Pole3, Olfml2b, Tmem186, Mrpl58, Kash5, Usp48, Ctnnbip1, Myh11, Slc25a12, Tars2, Rpn1, Vti1b, Mapk9, Bcl2l2, Eid3, Gpr137, Prkcsh, Stoml2, Angel2
